calcium ion homeostasis (GO:0055074)
Drosophila melanogaster, FlyEnrichr library GO Biological Process 2018

Set type: genes annotated to a Gene Ontology biological process

Genes (20):
Cib2, Oamb, zyd, CG6230, CG45063, SPoCk, SERCA, Nmdar1, Stim, PMCA, Trpml, anne, Itpr, CG33932, CG45062, CG1090, CG17167, up, CG12061, Nckx30C
